Organism: Homo sapiens
Source: miEAA, GO Annotations indirect mature

microRNAs (30):
- hsa-miR-20b-5p
- hsa-miR-646
- hsa-miR-335-5p
- hsa-miR-4712-3p
- hsa-miR-146a-5p
- hsa-miR-8075
- hsa-miR-7153-5p
- hsa-miR-7-5p
- hsa-miR-3978
- hsa-miR-16-5p
- hsa-miR-548e-5p
- hsa-miR-519d-3p
- hsa-miR-146b-5p
- hsa-miR-423-5p
- hsa-miR-20a-5p
- hsa-miR-218-5p
- hsa-miR-3925-5p
- hsa-miR-106b-5p
- hsa-miR-5093
- hsa-miR-582-3p
- hsa-miR-582-5p
- hsa-miR-1252-3p
- hsa-miR-5087
- hsa-miR-17-5p
- hsa-miR-8069
- hsa-miR-484
- hsa-miR-205-5p
- hsa-miR-93-5p
- hsa-miR-877-5p
- hsa-miR-7161-3p

microRNA set: amphisome (GO:0044753)
